DGKD (Homo sapiens): relations recorded in curated interaction databases

DGKD interacts with ARF6 (BioGRID) [PMID 34079125]; DGKG (BioGRID) [PMID 33961781]; DGKH (BioGRID/HPRD) [PMID 12810723]; DYSF (IntAct/BioGRID) [PMID 23414517]; FEZ1 (IntAct/BioGRID) [PMID 28514442, 33961781]; FMR1 (IntAct/BioGRID) [PMID 21653829]; FXR2 (IntAct/BioGRID) [PMID 21653829]; H2BC9 (IntAct/BioGRID) [PMID 30021884]; HAX1 (IntAct/BioGRID/HPRD) [PMID 16169070]; HNF4A (BIND) [PMID 14988562]; IGSF21 (IntAct/BioGRID) [PMID 16169070]; KRAS (BioGRID) [PMID 34079125]; MAGED1 (BioGRID) [PMID 31891772]; MOK (IntAct/BioGRID) [PMID 30021884]; MYC (BioGRID) [PMID 29467282]; MYH2 (HPRD) [PMID 10082674]; NEK4 (IntAct/BioGRID) [PMID 25798074]; NEURL4 (IntAct) [PMID 29426014]; PJA1 (BioGRID) [PMID 31891772]; PRKCA (HPRD) [PMID 15228384]; RHOA (BioGRID) [PMID 31871319]; RHOB (BioGRID) [PMID 31871319, 34079125]; SLC6A4 (BioGRID) [PMID 31891772]; SLCO2B1 (HPRD) [PMID 16169070]; SREK1 (BioGRID) [PMID 14559993].
DGKD interacts with TNFRSF14 (IntAct/BioGRID) [PMID 21900206]; TRIM25 (BioGRID) [PMID 29117863].